# phosphatidylethanolamine N-methyltransferase activity

Organism: Mus musculus
Source: Gene Ontology annotations
Aspect: molecular function
Evidence codes: IEA electronic annotation; ISO sequence orthology; ISS sequence or structural similarity

Catalysis of the reaction: S-adenosyl-L-methionine + phosphatidylethanolamine = S-adenosyl-L-homocysteine + H+ + phosphatidyl-N-methylethanolamine.

Genes annotated directly (1):
- Pemt (phosphatidylethanolamine N-methyltransferase): enables, IEA; ISO; ISS PMID:8978486

Identifier: GO:0004608
Parent terms: is a N-methyltransferase activity; is a S-adenosylmethionine-dependent methyltransferase activity
